# Vascular Ring MP:0010466

Organism: Mus musculus
Source: Enrichr library MGI Mammalian Phenotype Level 4 2024
Set type: genes associated with a phenotype
Resource: http://www.informatics.jax.org/

Genes (24):
- Amn (amnionless)
- Ccdc39 (coiled-coil domain containing 39)
- Cfc1 (cryptic, EGF-CFC family member 1)
- Cited2 (Cbp/p300-interacting transactivator, with Glu/Asp-rich carboxy-terminal domain, 2)
- Dnah11 (dynein, axonemal, heavy chain 11)
- Dnah5 (dynein, axonemal, heavy chain 5)
- Dnm2 (dynamin 2)
- Ephb4 (Eph receptor B4)
- Ermp1 (endoplasmic reticulum metallopeptidase 1)
- Eya1 (EYA transcriptional coactivator and phosphatase 1)
- Foxh1 (forkhead box H1)
- Lama5 (laminin, alpha 5)
- Lrp2 (low density lipoprotein receptor-related protein 2)
- Ltbp1 (latent transforming growth factor beta binding protein 1)
- Ndst1 (N-deacetylase/N-sulfotransferase (heparan glucosaminyl) 1)
- Pcsk5 (proprotein convertase subtilisin/kexin type 5)
- Pdgfrb (platelet derived growth factor receptor, beta polypeptide)
- Pigv (phosphatidylinositol glycan anchor biosynthesis, class V)
- Plxnd1 (plexin D1)
- Prdm1 (PR domain containing 1, with ZNF domain)
- Qsox1 (quiescin Q6 sulfhydryl oxidase 1)
- Slit2 (slit guidance ligand 2)
- Tbc1d32 (TBC1 domain family, member 32)
- Vangl2 (VANGL planar cell polarity 2)
